# HEATR3

Organism: Homo sapiens
Source: miEAA, miRTarBase mature

microRNAs (9):
- hsa-miR-193b-3p
- hsa-miR-3614-5p
- hsa-miR-769-5p
- hsa-miR-6864-3p
- hsa-miR-3672
- hsa-miR-4786-5p
- hsa-miR-16-5p
- hsa-miR-6500-3p
- hsa-miR-873-5p
